Transcription factor: lin-54 (CRC domain-containing protein;Protein lin-54)
Species: Caenorhabditis elegans
Database: TransmiR v3, ChIP-seq

Level 1: binding at a predicted promoter (65):
cel-mir-40, cel-mir-71, cel-mir-35, cel-mir-41, cel-mir-245, cel-mir-356a, cel-mir-253, cel-mir-58c, cel-mir-1824, cel-mir-243, cel-mir-2207, cel-mir-47, cel-mir-87, cel-mir-796, cel-mir-5549, cel-mir-65, cel-mir-8211, cel-mir-58b, cel-mir-4932, cel-mir-4936, cel-mir-1832a, cel-mir-799, cel-mir-78, cel-mir-249, cel-mir-2216,
cel-mir-37, cel-mir-8197, cel-mir-239a, cel-mir-2221, cel-mir-8205, cel-mir-66, cel-mir-86, cel-mir-64, cel-mir-5545, cel-mir-4816, cel-mir-1832b, cel-mir-39, cel-mir-5546, cel-mir-229, cel-mir-58a, cel-mir-2218a, cel-mir-36, cel-mir-4920, cel-mir-790, cel-mir-1833, cel-mir-4927, cel-mir-2953, cel-mir-4924, cel-mir-38, cel-mir-354,
cel-mir-228, cel-mir-1828, cel-mir-1020, cel-mir-72, cel-mir-5552, cel-mir-52, cel-mir-77, cel-mir-4930, cel-mir-270, cel-mir-4938, cel-mir-5595, cel-mir-2, cel-mir-2218b, cel-mir-2208a, cel-mir-8212

Level 2: binding at a promoter supported by high-throughput data (6):
- cel-mir-2213
- cel-mir-250
- cel-mir-272
- cel-mir-4934
- cel-mir-59
- cel-mir-61
